Relations of Homo sapiens CEP15 in MSigDB transcription factor motif sets, through Pathway Commons

CEP15 has its expression controlled by CDX2; CREB1; FOXA1; POU2F1; POU3F1.